# Death, Sudden, Cardiac

Organism: Homo sapiens
Source: Harmonizome dataset CTD Gene-Disease Associations
Set type: disease
Association: gene-disease associations by manual literature curation
Measurement: association by literature curation

Genes (157):
TNNT2, DSP, MYBPC3, LMNA, TMEM43, KCNH2, CYP3A4, ABCB1, PRL, CYP2D6, FOS, TNF, CAT, ASNS, NPPA, BCL2, CASP3, SLC22A2, AGT, MAPK1, IL6, CYP2C9, DRD1, ASAH1, MAPK3,
DRD2, CYP1A2, BDNF, BAX, SOD1, INHBE, CRH, CAMK2A, NUPR1, DEPP1, FNDC4, WIPI1, TH, REN, EGR1, FAS, JUN, GABRA1, INS, PENK, HTR1A, MAP2K1, ADRB1, MAP2K2, NPY,
MAOA, NR3C1, GOT2, IL1B, TGFB1, NOS2, DRD3, LSS, GRIA2, PRKCD, SLC2A3, GFAP, TAGLN, AVP, GDPD3, DDIT3, BNIP3, GRIN1, PRKCE, GSK3B, MMP9, MMP2, ARC, NFKBIA, MAPK8,
DUSP1, PPP1R1B, CYP2B6, CYP1A1, NFKB1, CALM2, DLAT, SOD2, IL10, GSTP1, PHYH, GAD1, CREM, NR1I2, EDN1, GABRG2, GRIN2A, EIF2AK3, HPCA, MPO, NR4A1, MBP, CREB1, ADRB2, FOSB,
AKT1, PRKCA, EGR2, CASP9, CTNNB1, HOMER1, JUNB, ATP2A2, RGS2, ABCC3, PRKCB, PKM, VIM, CLU, SLC6A2, FASLG, PPP3CA, SREBF1, FABP1, BCL2L11, HSPA5, RELA, ALDH1A1, CCND1, MYC,
BCL2L1, FOSL2, HTR2C, TP53, IFNG, KCNE1, RAPGEF4, MYH7, ADRA1B, ST13, IGF1, DUSP8, SCN5A, GSK3A, HPN, SLC1A2, FOXO1, KCNQ1, CACNA1C, EGFR, NOS3, SLC22A1, PVALB, CAMK4, GRIN2B,
GRM1, RYR2, ADRA1D, GNAS, NGF, CASP7, HSPA8

Link: http://ctdbase.org/detail.go?type=disease&acc=MESH:D016757
